# nuclear RNA surveillance

Organism: Candidozyma auris
Source: Gene Ontology annotations
Aspect: biological process
Evidence codes: IEA electronic annotation

A process that identifies and degrades defective or aberrant RNAs within the nucleus.

Genes annotated directly (2):
- B9J08_001396: acts upstream of or within, IEA
- B9J08_003915: acts upstream of or within, IEA

Further genes annotated to more specific terms (6):
- B9J08_004769
- B9J08_001453
- B9J08_004620
- B9J08_002253
- B9J08_003876
- B9J08_004523

Identifier: GO:0071027
Synonyms: nuclear aberrant RNA catabolic process; nuclear RNA quality control
Parent terms: is a RNA surveillance
Child terms with annotated genes: nuclear mRNA surveillance (7); nuclear polyadenylation-dependent ncRNA catabolic process (2)
